Organism: Homo sapiens
Source: Harmonizome dataset GeneRIF Biological Term Annotations
Set type: biological term
Association: gene-biological term associations from literature-supported statements describing functions of genes
Measurement: association by literature curation

Genes (19):
- AKAP3 (A-kinase anchoring protein 3)
- ARHGDIA (Rho GDP dissociation inhibitor alpha)
- C1QBP (complement C1q binding protein)
- CATSPER1 (cation channel sperm associated 1)
- CFTR (CF transmembrane conductance regulator)
- CRISP2 (cysteine rich secretory protein 2)
- EZR (ezrin)
- HSPA2 (heat shock protein family A (Hsp70) member 2)
- JAK1 (Janus kinase 1)
- MIF (macrophage migration inhibitory factor)
- NEU1 (neuraminidase 1)
- NEU3 (neuraminidase 3)
- NOX1 (NADPH oxidase 1)
- PECAM1 (platelet and endothelial cell adhesion molecule 1)
- PGR (progesterone receptor)
- SOD1 (superoxide dismutase 1)
- SPA17 (sperm autoantigenic protein 17)
- SPATA9 (spermatogenesis associated 9)
- VCPIP1 (valosin containing protein interacting protein 1)

Set: capacitation
